# negative regulation of antigen receptor-mediated signaling pathway

Organism: Macaca mulatta
Source: Gene Ontology annotations
Aspect: biological process
Evidence codes: IEA electronic annotation

Any process that stops, prevents, or reduces the frequency, rate or extent of signaling pathways initiated by the cross-linking of an antigen receptor on a B- or T cell.

Genes annotated directly (2):
- PTPN11 (protein tyrosine phosphatase non-receptor type 11): involved in, IEA
- PTPN6 (protein tyrosine phosphatase non-receptor type 6): involved in, IEA

Further genes annotated to more specific terms (32):
CD72, UBASH3A, PVRIG, SLA2, CTLA4, FYN, PDCD1LG2, LAG3, PHPT1, NCK1, PTPRJ, LAPTM5, A0A5F8AGB5, DUSP22, LYN, CD274, THY1, FGL1, BTRC, CBL, CSK, EZR, PDCD1, CD300A, LPXN,
CD160, SH2D1A, GPS2, CBLB, CD22, FCRL3, PRNP

Identifier: GO:0050858
Synonyms: down regulation of antigen receptor-mediated signaling pathway; down-regulation of antigen receptor-mediated signaling pathway; downregulation of antigen receptor-mediated signaling pathway; negative regulation of antigen receptor mediated signalling pathway
Parent terms: is a negative regulation of immune system process; is a negative regulation of signal transduction; is a regulation of antigen receptor-mediated signaling pathway
Regulates: negatively regulates antigen receptor-mediated signaling pathway
Child terms with annotated genes: negative regulation of B cell receptor signaling pathway (8); negative regulation of T cell receptor signaling pathway (26)
